ERBB4 signaling pathway
Macaca mulatta, Gene Ontology annotations

The series of molecular signals initiated by binding of a ligand to the tyrosine kinase receptor ERBB4 on the surface of a cell, and ending with the regulation of a downstream cellular process, e.g. transcription.

Identifier: GO:0038130
Synonyms: ERBB4 signalling pathway; HER4 signaling pathway; receptor tyrosine-protein kinase erbB-4 signaling pathway
Parent terms: is a ERBB signaling pathway
Child terms with annotated genes: ERBB2-ERBB4 signaling pathway (5); ERBB4-ERBB4 signaling pathway (4)
Aspect: biological process
Evidence codes: IBA biological aspect of ancestor; IEA electronic annotation

Genes annotated directly (4):
- NRG1 (neuregulin 1): involved in, IEA; IBA
- NRG2 (neuregulin 2): involved in, IBA
- ERBB4 (erb-b2 receptor tyrosine kinase 4): involved in, IEA
- NRG3 (neuregulin 3): involved in, IBA; IEA

Further genes annotated to more specific terms (4):
- BTC (betacellulin)
- EREG (epiregulin)
- ERBB2 (erb-b2 receptor tyrosine kinase 2)
- HBEGF (heparin binding EGF like growth factor)
